# renal urate salt excretion

Organism: Xenopus tropicalis
Source: Gene Ontology annotations
Aspect: biological process
Evidence codes: IEA electronic annotation

The elimination of urate salt or uric acid from peritubular capillaries (or surrounding hemolymph in invertebrates) into the renal tubules to be incorporated subsequently into the urine.

Genes annotated directly (1):
- abcg2 (ATP binding cassette subfamily G member 2 (Junior blood group)): acts upstream of or within, IEA

Identifier: GO:0097744
Parent terms: is a renal tubular secretion
